HB5 binding targets (part 3 of 3)
Arabidopsis thaliana, Plant Cistrome DAP-seq (O'Malley et al. 2016)

Family: HB
Product: homeobox protein 5
GEO sample: GSM1925331
Assay: DAP-seq on PCR-amplified, unmethylated leaf genomic DNA
Peaks: 21715
Target rule: peak summit from 1,000 bp upstream to 200 bp downstream of the gene start

Genes with a peak near their start, continued:
AT5G45230, AT5G45275, AT5G45350, AT5G45460, AT5G45470, AT5G45475, AT5G45630, AT5G45640, AT5G45650, AT5G45670, AT5G45730, AT5G45790, AT5G45910, AT5G45920, AT5G45973, AT5G46000, AT5G46020, AT5G46100, AT5G46140, AT5G46310, AT5G46325, AT5G46530, AT5G46595, AT5G46610, AT5G46620,
AT5G46630, AT5G46650, AT5G46840, AT5G46890, AT5G46900, AT5G46930, AT5G46950, AT5G46980, AT5G47000, AT5G47030, AT5G47060, AT5G47130, AT5G47160, AT5G47180, AT5G47250, AT5G47260, AT5G47330, AT5G47480, AT5G47540, AT5G47590, AT5G47620, AT5G47890, AT5G47940, AT5G47970, AT5G48220,
AT5G48310, AT5G48320, AT5G48385, AT5G48412, AT5G48420, AT5G48460, AT5G48465, AT5G48470, AT5G48550, AT5G48605, AT5G48630, AT5G48657, AT5G48660, AT5G48730, AT5G48790, AT5G48860, AT5G49138, AT5G49140, AT5G49152, AT5G49250, AT5G49280, AT5G49370, AT5G49540, AT5G49600, AT5G49610,
AT5G49710, AT5G49900, AT5G49990, AT5G50020, AT5G50090, AT5G50130, AT5G50335, AT5G50340, AT5G50345, AT5G50360, AT5G50361, AT5G50760, AT5G50840, AT5G51195, AT5G51250, AT5G51340, AT5G51370, AT5G51560, AT5G51610, AT5G51630, AT5G51730, AT5G51770, AT5G51780, AT5G51800, AT5G51845,
AT5G51910, AT5G51950, AT5G52030, AT5G52130, AT5G52140, AT5G52150, AT5G52280, AT5G52420, AT5G52430, AT5G52610, AT5G52670, AT5G52710, AT5G52730, AT5G52790, AT5G52800, AT5G52840, AT5G52880, AT5G52940, AT5G53020, AT5G53030, AT5G53045, AT5G53100, AT5G53140, AT5G53320, AT5G53330,
AT5G53380, AT5G53480, AT5G53486, AT5G53490, AT5G53500, AT5G53570, AT5G53610, AT5G53830, AT5G53920, AT5G53960, AT5G54020, AT5G54050, AT5G54130, AT5G54145, AT5G54148, AT5G54165, AT5G54215, AT5G54300, AT5G54340, AT5G54360, AT5G54375, AT5G54400, AT5G54480, AT5G54520, AT5G54530,
AT5G54569, AT5G54585, AT5G54760, AT5G54790, AT5G54830, AT5G54870, AT5G54940, AT5G55110, AT5G55140, AT5G55180, AT5G55350, AT5G55370, AT5G55410, AT5G55505, AT5G55508, AT5G55530, AT5G55550, AT5G55580, AT5G55600, AT5G55620, AT5G55640, AT5G55650, AT5G55660, AT5G55770, AT5G55780,
AT5G55893, AT5G56040, AT5G56075, AT5G56100, AT5G56120, AT5G56240, AT5G56310, AT5G56368, AT5G56460, AT5G56530, AT5G56710, AT5G56840, AT5G56850, AT5G56865, AT5G56890, AT5G56960, AT5G56980, AT5G57035, AT5G57040, AT5G57060, AT5G57070, AT5G57080, AT5G57123, AT5G57400, AT5G57610,
AT5G57625, AT5G57650, AT5G57670, AT5G57730, AT5G57747, AT5G57760, AT5G57770, AT5G57785, AT5G57885, AT5G57950, AT5G57960, AT5G57970, AT5G58280, AT5G58300, AT5G58340, AT5G58370, AT5G58390, AT5G58400, AT5G58410, AT5G58412, AT5G58420, AT5G58510, AT5G58520, AT5G58595, AT5G58784,
AT5G58787, AT5G58830, AT5G58900, AT5G59020, AT5G59080, AT5G59100, AT5G59130, AT5G59140, AT5G59360, AT5G59450, AT5G59470, AT5G59480, AT5G59530, AT5G59650, AT5G59660, AT5G59732, AT5G59760, AT5G59945, AT5G59950, AT5G59960, AT5G60000, AT5G60010, AT5G60022, AT5G60090, AT5G60160,
AT5G60170, AT5G60310, AT5G60320, AT5G60335, AT5G60370, AT5G60380, AT5G60390, AT5G60400, AT5G60520, AT5G61170, AT5G61240, AT5G61290, AT5G61300, AT5G61412, AT5G61510, AT5G61560, AT5G61570, AT5G61590, AT5G61605, AT5G61610, AT5G61660, AT5G61680, AT5G61710, AT5G61720, AT5G61820,
AT5G61830, AT5G61865, AT5G61880, AT5G61940, AT5G61970, AT5G61990, AT5G62110, AT5G62130, AT5G62280, AT5G62340, AT5G62360, AT5G62370, AT5G62420, AT5G62510, AT5G62570, AT5G62620, AT5G62760, AT5G62780, AT5G62800, AT5G62820, AT5G62900, AT5G62910, AT5G63080, AT5G63120, AT5G63130,
AT5G63190, AT5G63220, AT5G63250, AT5G63270, AT5G63280, AT5G63370, AT5G63410, AT5G63460, AT5G63520, AT5G63940, AT5G64030, AT5G64110, AT5G64190, AT5G64250, AT5G64270, AT5G64320, AT5G64380, AT5G64420, AT5G64430, AT5G64550, AT5G64552, AT5G64670, AT5G64680, AT5G64690, AT5G64816,
AT5G64820, AT5G64980, AT5G65040, AT5G65100, AT5G65166, AT5G65180, AT5G65207, AT5G65250, AT5G65305, AT5G65320, AT5G65340, AT5G65360, AT5G65370, AT5G65440, AT5G65470, AT5G65480, AT5G65550, AT5G65620, AT5G65650, AT5G65687, AT5G65880, AT5G65900, AT5G65910, AT5G65925, AT5G66050,
AT5G66080, AT5G66330, AT5G66340, AT5G66430, AT5G66540, AT5G66567, AT5G66568, AT5G66590, AT5G66650, AT5G66670, AT5G66710, AT5G66720, AT5G66740, AT5G66770, AT5G66790, AT5G66817, AT5G66910, AT5G66960, AT5G66985, AT5G67090, AT5G67130, AT5G67170, AT5G67220, AT5G67290, AT5G67385,
AT5G67390, AT5G67430, AT5G67455, AT5G67460, AT5G67540, AT5G67550, AT5G67610, AT5G67620, AT5MAT, ATAF2, ATB BETA, ATCAD4, ATCOAE, ATCSA-1, ATCSLA09, ATCSLB05, ATCSLC08, ATE2F2, ATERDJ2A, ATERDJ3B, ATG12A, ATG2, ATG8F, ATGRIP, ATH1,
AtHB23, ATHB54, ATHXK4, ATI1, ATJ6, ATK1, ATK4, ATL15, ATL4, ATL63, ATL9, AtLEA4-1, ATM, ATM2, ATMDAR2, ATML1, AtMYB103, ATOBGM, ATP-PRT2, ATP5, ATPK7, ATPMEPCRC, ATPMEPCRD, AtPOT1b, ATR2,
ATS2, ATS3, AtS40-3, ATSBT5.2, ATSK12, ATSPO11-1, ATSPS4F, ATU2AF35A, ATXRCC1, AUD1, AUF2, AUX1, AVA-P4, AXR3, AXS1, AXS2, B ALPHA, BAC2, BAG2, BAG5, BAG7, BAM1, BAM2, BAM3, BAM4,
BAM6, BAP1, BAS, BAS1, BAT1, BBD1, BBX12, BBX15, BBX21, BBX27, BBX9, BCA3, BCA4, BCA5, BCAT7, BCS1, BDG1, BEE2, BEH1, BEH2, BETA-TIP, BFT, BG3, BGAL1, BGAL12,
BGAL16, BGAL8, BGL2, BGLU16, BGLU17, BGLU18, BGLU21, BGLU22, BGLU24, BGLU31, BGLU32, BGLU45, BGLU47, BGLU9, bHLH071, bHLH115, bHLH39, BHLH92, BI1, BIL4, BIN4, BIO2, BIP3, BIR1, BLH11,
BLH2, BLH3, BLH4, BLH8, BMY3, BNQ3, BOP2, BOR1, BOR4, BPM4, BPM5, BRD4, BRI1, BRK1, BRL1, BRL2, BRL3, BRS1, BRU6, BRX-LIKE3, BRXL4, BS14A, BSK1, BSK2, BSM,
BSMT1, BST1, BTI3, BTR1L, BTS, bZIP2, BZIP27, bZIP4, bZIP48, bZIP58, BZIP60, bZIP75, C/VIF2, C4H, CAB3, CAC2, CAD9, CAK4, CAL, CALS5, CAM2, CAM3, CAM6, Cand2, Cand3,
CAP1, CARB, CASP4, CAT2, CAT3, CAT6, CAX2, CAX3, CAX5, CAX7, CB5-D, CBF1, CBL1, CBL9, CCB4, CCD7, CCD8, CcdA, CCL, CCP2, CCR1, CCR2, CDC2, CDC20.2, CDC48B,
CDC6, CDEF1, CDI, CDKB1;2, CDKB2;1, CDKD1;1, CDL1, CDPK19, CEF, CEP1, CEP2, CEP3, CER4, CER9, CES, CES101, CESA1, CESA2, CESA6, CESA9, CH1, CHIA, ChiC, CHR23, CHX16,
CHX17, CHX21, CIA2, CIB22, cICDH, CID3, CID6, CID9, CINV2, CIP1, CIP111, CIP7, CIPK12, CIPK19, CIPK21, CIPK25, CIPK26, CIPK5, CIPK9, CK1, CKA1, CKB4, CKL13, CKL6, CKX2,
CKX3, CKX7, CLA1, CLC-A, CLC2, CLE12, CLE13, CLE14, CLE17, CLE18, CLE2, CLE21, CLE27, CLE5, CLE8, CLL1, CLL2, CLPR4, CLPX, CLUB, CM3, CML23, CML41, CNBT1, CNGC1,
CNGC17, CNGC18, CNGC3, CNGC4, CNGC6, CNGC7, CNGC8, CNX1, CNX5, COB, COBL6, COBL7, COPT2, COPT3, COR27, COR413-PM1, COR47, CORI3, COV1, COX15, COX6B, CP1, CP12-3, CPC, CPD,
CPFTSY, cpHsc70-2, CPK15, CPK20, CPK21, CPK26, CPK29, CPK6, CPK9, CPL3, CPN20, CPNIFS, CPR1, CPSF100, CPUORF47, CRA1, CRC, CRCK1, CRCK2, CRCK3, CRK, CRK14, CRK22, CRK23, CRK25,
CRK37, CRK7, CRLK1, CRLK2, CRR2, CRTISO, CRU2, CSK, CSLA03, CSLA14, CSLB02, CSLC12, CSLC6, CSLD3, CSLG1, CSP41A, CSR1, CSY1, CT-BMY, CUC2, CUL4, CVL1, CWINV2, CWINV5, cwINV6,
CXE16, CXE17, CXE20, CXIP2, CYCA2;3, CYCA3;4, CYCB1;3, CYCB2;1, CYCD4;1, CYCJ18, CYCP3;2, CYCP4;2, CYN, CYP59, CYP702A3, CYP702A6, CYP705A18, CYP705A19, CYP705A20, CYP705A3, CYP705A33, CYP705A4, CYP705A5, CYP705A8, CYP705A9,
CYP706A1, CYP706A2, CYP706A3, CYP706A5, CYP706A7, CYP707A3, CYP708A3, CYP709B1, CYP710A1, CYP710A3, CYP711A1, CYP712A2, CYP714A1, CYP716A2, CYP71A16, CYP71A19, CYP71A22, CYP71A23, CYP71A24, CYP71B11, CYP71B16, CYP71B2, CYP71B20, CYP71B22, CYP71B25,
CYP71B26, CYP71B30P, CYP71B34, CYP71B37, CYP71B38, CYP71B7, CYP72A9, CYP72C1, CYP76C2, CYP76C4, CYP78A6, CYP79B3, CYP79C1, CYP79C2, CYP81D6, CYP81F4, CYP82C4, CYP84A4, CYP86A7, CYP86C1, CYP87A2, CYP90D1, CYP91A2, CYP94B1, CYP94B2,
CYP94C1, CYP94D2, CYP96A1, CYP96A12, CYP96A13, CYP96A14P, CYP96A2, CYP96A4, CYP96A9, CYS2, CYSD1, CYSD2, CYT1, DAD2, DAF1, DAG1, DAR7, DAW1, DCL4, DCP5, DDB1B, ddf2, DEAR3, DECOY, DEG2,
DEG3, DEG5, DELTA-TIP, DES-1-LIKE, DES1, DEX1, DFL1, DFL2, DGAT2, DGD2, DGK2, DGK3, DGL, DGR2, DGS1, DHAR1, DHDPS2, DHNAT2, DIC3, DIN4, DIR6, DIS1, DiT2.2, DJ1B, DL1C,
DL1D, DL1E, DLAH, DME, DML1, DMR6, DND1, DOF2.4, DOF4.3, DOG1, DPA, DPE1, DPE2, DPMS3, DRB3, DRB5, DREB2B, DRIP1, DRIP2, DRM2, DRT100, DSEL, DTA2, DUF2, DUR3,
DWA3, DXPS1, DXR, DYL1, E1 ALPHA, E12A11, E2F3, EBS, EBS5, EC1.3, EC1.4, ECA2, ECP63, ECS1, ECT7, ECT8, EDA11, EDA16, EDA18, EDA32, EDA36, EDS5, EER4, EFS, EGL3,
EICBP.B, EIF3C, eIF6A, EIR1, ELC-Like, ELF4, ELF4-L2, ELI3-1, ELM1, ELO1, ELP, EMB1006, EMB1030, emb1138, EMB1144, emb1211, EMB140, emb1441, EMB1467, emb1579, emb1644, EMB1687, emb1688, emb1967, emb1974,
EMB2001, emb2076, emb2184, EMB2247, EMB2279, EMB2296, emb2394, emb2410, emb2458, emb2739, EMB2745, EMB2758, EMB2777, EMB2794, EMB3010, EMB3114, EMB3135, EMB3137, EMB3142, EMB3147, EMB93, EML1, EMS1, ENA, ENODL11,
ENODL19, ENODL8, ENP, ENT1, ENT6, ENT7, EOL1, EP1, EPC1, EPS1, ERD2, ERD5, ERF2, ERF3, ERF38, ERF53, ERF71, ERF8, ERL1, ERMO2, ESE2, ESP, ESR1, ETT, EXL4,
EXL6, EXL7, EXLA2, EXLA3, EXO70C1, EXO70D1, EXO70D2, EXO70F1, EXO70H1, EXO70H5, EXO70H8, EXP3, EXPA11, EXPA16, EXPA17, EXPA21, EXPA6, EXPB3, FAAH, FAB1, FAB1A, FAF1, FAH1, FAR1, FAR7,
FAS2, FBA4, FBA8, FBH4, FBP, FBS1, FC2, FD3, FdC2, FDH, FDM3, FED A, Fes1B, FEY, Fh5, FHA2, FHY1, FIB2, FIE, FIM5, FIP1, FKBP13, FKBP15-1, FLA1, FLA12,
FLA13, FLA15, FLA16, FLA7, FLC, FLD, FLN2, FLS2, FLS3, FLS4, FLS5, FMA, FMO, FMO GS-OX1, FMO GS-OX3, FMO1, FOLB2, FOLK, FQR1, FRB1, FRD3, FRI, FRO5, FRS1, FRS9,
FRU, FSD1, FTSZ2-1, FUC95A, FUM2, FUS3, FUS9, FUT12, FUT3, FUT4, FUT5, FXG1, FYPP3, G18E, G18F, G3Pp1, G6PD3, G6PD5, G6PD6, GA1, GA20OX4, GA20OX5, GA2OX6, GA2OX7, GA2OX8,
GA3OX1, GA3OX4, GAD, GAE5, GALS3, GAMMA CA1, GAMMA-TIP, GAMMA-VPE, GAPA-2, GAPB, GAPC2, GASA1, GASA4, GATA11, GATA14, GATA17, GATA23, GATA3, GATA7, GATL10, GATL5, GATL6, GAUT1, GAUT11, GAUT14,
GAUT15, GAUT2, GBF2, GBSS1, GDH3, GDI, GDI2, GDU2, GDU3, GDU4, GEA6, GEM, GER1, GEX2, GGH2, GGP1, GGPS3, GGT1, GGT4, GH3.17, GH3.3, GH9B10, GH9B12, GH9B13, GH9B5,
GI, GID1A, GID1B, GIF3, GIK, GILP, GIS, GL2, GL22, GL3, GLC, GlcNAc1pUT1, GLE1, GLIP2, GLIP3, GLL22, GLN1.3, GLP8, GLP9, GLR1.1, GLR2, GLR2.1, GLR2.2, GLR2.6, GLR2.8,
GLR3.4, GLT1, GLTP1, GLTP2, GLUR2, GLX2-4, GLY3, GLYI4, GLYI8, GLYR1, GLYR2, GolS4, GONST3, GONST4, GOX3, GP ALPHA 1, GPAT1, GPAT3, GPAT4, GPDHC1, GPP1, GPT2, GPX1, GPX7, GR-RBP2,
GR1, GRF6, GRF8, GRH1, GRI, GRL, GRP23, GRP4, GRP5, GRX480, GrxC5, GSH1, GSK1, GSL03, GSL05, GSL1, GSL8, GSO1, GSR 1, GSTF10, GSTF12, GSTF4, GSTU11, GSTU16, GSTU18,
GSTU19, GSTU23, GSTU25, GSTU26, GSTU27, GSTU28, GSTU3, GSTU4, GSTZ2, GT18, GT2, GTF2H2, GTG1, GTR1, GulLO1, GulLO3, GulLO5, GulLO7, GUN1, GUS2, GUT2, GXM2, GXMT1, GYRB2, H2AXA,
HA5, HA7, HAB1, HAB2, HAC4, HAC5, HAI3, HAM1, HAM2, HAP13, HAP6, Haspin, HAT1, HAT2, HAT3, HB-12, HB-2, HB-3, HB-7, HB17, HB25, HB28, HB32, HB33, HB34,
HB4, HB6, HBT, HCC2, HCD1, HCF106, HCF107, HCF109, HCF152, HCF153, HCHIB, HDA6, HDA7, HDG3, HDK, HDT4, HEMA2, HEMD, HEMG2, HERK1, HFR1, HGL1, HHP4, HIK, HIPP20,
HIPP22, HK5, HKT1, HMA5, HMGB1, HMGB2, HO2, HOL1, HOS3-1, HOT5, HP6, HR1, HR3, Hrd1B, HSBP, HSD2, HSF A4A, HSF4, HSFA6B, HSFB3, HSFB4, HSFC1, HSL1, HSP101, HSP17.4,
HSP21, HSP91, HSP93-III, HST, HTA11, HTA13, HTA2, HTA6, HTB9, HVA22C, HVA22D, HVA22E, HVA22F, HVA22G, HWI1, HWS, HXK1, HYD1, HYR1, IAA14, IAA15, IAA16, IAA33, IAA8, IAMT1,
IBM1, IBR1, IBS1, ICDH, ICE1, ICK1, ICK5, ICME-LIKE2, ICR1, ICS2, ICU2, IDA, IDD1, IDD2, IDH-VI, IDH1, IDL1, IDL3, IDL5, IGMT1, IGMT2, IGMT4, IGMT5, ILA, IMD1,
IMK2, IMPA-5, IMPA-7, IMPA-9, INO, INT1, IPK2a, IPMI2, IPT8, IQD1, IQD12, IQD19, IQD28, IQD29, iqd32, IRE1-1, IRT2, IRX12, IRX14-L, ISA1, ISU1, J2, JAL22, JAL23, JAL33,
JAL34, JAR1, JAZ3, JAZ4, JP630, JR1, KAI2, KAN2, KAN3, KAPP, KCO2, KCO6, KCR1, KCS19, KCS2, KCS21, KEA2, KICP-02, Kin3, KINESIN-12B, KINESIN-13A, KIPK, KMS1, KOB1, KOM,
KRP2, KT1, KT2/3, KU80, La1, LAC1, LAC12, LAC5, LAC7, LAC8, LACS1, LACS8, LACS9, LAF1, LAG1, LAG13, LAS, LAS1, LAX3, LBD11, LBD13, LBD14, LBD16, LBD21, LBD25,
LBD29, LBD32, LBD35, LBD37, LBD39, LBD9, LCD, LCR, LCR1, LCR15, LCR17, LCR20, LCR21, LCR22, LCR23, LCR24, LCR26, LCR3, LCR31, LCR32, LCR37, LCR38, LCR43, LCR45, LCR47,
LCR48, LCR49, LCR51, LCR59, LCR6, LCR61, LCR62, LCR63, LCR69, LCR7, LCR72, LCR8, LCR81, LDL2, LEA18, LECRKA4.2, LEP, LETM2, LEW3, LGO, LGT9, LHCA2, LHCB3, LHCB5, LHT2,
LIL3:2, LINC2, LLG3, LNG2, LNO1, LOG9, LON3, LON4, LOS1, LOS2, LOS4, LOX4, LOX5, LP1, LPP3, LPPbeta, LPPgamma, LPR1, LpxB, LpxD1, LQY1, LRL1, LSH4, LSH5, LSH6,
LSH7, LSU1, LSU2, LSU3, LTP2, LTP4, LTPG1, LUL4, LUP1, LUP5, LWD2, LYK4, LysoPL2, LZF1, MAKR2, MAKR4, MAN1, MAP1A, MAP2B, MAP3KA, MAP70-1, MAPKKK13, MAPKKK14, MAPKKK15, MAPKKK20,
MAPKKK6, MAPR3, MAX2, MBD10, MBD8, MBF1A, MBR1, MC6, MCA1, MCM10, MDAR1, MDAR4, MDHAR, MDO1, MDP40, MEB2, MEE11, MEE13, MEE14, MEE23, MEE26, MEE59, MEE60, MEE62, MEE65,
MEE9, MEF14, MEF3, MEF7, MEK1, MEKK3, MEO, MES17, MES9, MGP1, MGT1, MGT2, MGT5, MHX, MIF1, MIOX4, MIR157a, MIR157b, MIR157c, MIR158b, MIR160a, MIR162b, MIR163, MIR164c, MIR166e,
MIR167a, MIR167c, MIR169b, MIR169d, MIR169h, MIR170, MIR172b, MIR172c, MIR172e, MIR173, MIR2111a, MIR2111b, MIR391, MIR393a, MIR394a, MIR396a, MIR397a, MIR397b, MIR399d, MIR399f, MIR400, MIR405a, MIR406, MIR407, MIR426,
MIR472, MIR775, MIR779, MIR822, MIR823, MIR826a, MIR829, MIR843, MIR846, MIR856, MIR857, MIR858a, MIR865, MIR866, MIR869, MIR870, MKK7, MKP1, MKS1, ML1, ML3, MLO1, MLO4, MLP28, MLP329,
MLP34, MLP423, MLP43, MLS, MO1, MORF1, MPK1, MPK15, MPK19, MPK20, MPK4, MPK9, MPPalpha, MRH1, MS1, MSH5, MSI3, MSL10, MSL2, MSL5, MSR1, MSR2, MSRB3, MSRB7, MSRB9,
MSS1, MT2A, MT3, MTACP-1, mtACP3, mtLPD2, MTPB1, MUB1, MUB5, MUM2, MUM4, MUR1, MUR3, MVD1, MYB100, MYB107, MYB109, MYB11, MYB113, MYB117, MYB119, MYB14, MYB19, MYB2, MYB21,
MYB22, MYB28, MYB3, MYB30, MYB34, MYB37, MYB39, MYB3R-4, MYB40, MYB42, MYB45, MYB47, MYB57, MYB60, MYB64, MYB66, MYB73, MYB76, MYB83, MYB84, MYB85, MYB89, MYB9, MYB90, MYB94,
MYB96, MYBC1, MYC2, MYC3, MYC4, MYR1, NAC003, NAC014, NAC019, NAC024, NAC036, NAC045, NAC052, NAC061, NAC069, NAC096, NAC097, NAC099, NAC1, NAC100, NAC103, NAC2, NAC3, NAC6, NADK1,
NADK2, NADP-ME2, NAGS1, NAI2, NAMT1, NAP, NAP12, NAP5, NAP57, NAPRT2, NAS1, NAS2, NAS3, NAT12, NAXT1, NCED9, NCRK, NDA1, NDB1, NDF5, NdhL, NdhO, NdhS, NDP1, NEK2,
NEK3, NEK6, NET1B, NET2C, NET4B, NF-YA1, NF-YA10, NF-YB5, NF-YB7, NF-YC10, NF-YC7, NF-YC8, NFU1, NFU3, NGA3, NHD1, NHL12, NHL2, NHL8, NHO1, NHX2, NHX3, NHX5, NHX8, NiaP,
NIC1, NIK2, NIMIN-3, NIP6;1, NIT1, NKS1, NLP1, NOF1, NOGC1, NOI, nPAP, NPC1, NPC3, NPC6, NPGR1, NPGR2, NPR4, NQR, NRPB2, NRPB3, NRPB6A, NRPB9B, NRPE5, NRT2.3, NRT2.4,
NRT2:1, NS1, NSF, NSI, NSL1, NSN1, NSP2, NST1, NTL, NTL8, NTM1, NTRA, NTRB, NUDT11, NUDT12, NUDT17, NUDT18, NUDT20, NUDT21, NUDX1, NUDX15, NUDX27, NYC1, OBE2, OCT2,
OCT3, OCT4, OEP37, OFP13, OFP15, OFP5, OLI2, OMT1, OMTF3, OPS, OPT5, OPT6, ORA47, ORA59, ORP1A, ORP1C, ORP4B, ORP4C, OSB3, OTP81, OTP82, OVA5, OVA6, OZF2, p24delta5,
P5CS1, P5CS2, PAA1, PAB1, PAB7, PABN1, PAD4, PAE2, PAF1, PAO2, PAP15, PAP17, PAP18, PAP19, PAP2, PAP21, PAP3, PAP7, PAPP2C, PAR2, PARP1, PARVUS, PAT1, PAT2, PBP1,
PBS1, PCAP1, PCME, PCR1, PCS1, PDC3, PDE135, PDE318, PDE327, PDE337, PDF1, PDF1.5, PDF2, PDF2.1, PDF2.5, PDH-E1 BETA, PDIL1-2, PDIL1-6, PDIL5-3, PDK1, PDLP1, PDLP3, PDLP6, PDLP7, PDLP8,
PDX1.2, PEL1, PELPK2, PEN1, PEN2, PEN3, PEP, PEP7, PEPC1, PEPR1, PEPR2, PERK10, PERK13, PERK4, PERK8, PETC, PEX1, PEX19-2, PEX6, PFD1, PFD5, PFK1, PFK2, PFN2, PGA4,
PGDH, PGL1, PGL2, PGL34, PGLCT, PGPS2, PGR7, PGRL1B, PGSIP1, PGSIP5, PH1, PHE1, PHOT2, PHT1;2, PHT4;1, PHT4;2, PHT4;3, PHV, PHYB, PHYD, PI, PI4K GAMMA 7, PIF3, PIF4, PIL6,
PIMT1, PIN8, PIP1;4, PIP1;5, PIP1A, PIP1B, PIP1C, PIP2;4, PIP2;5, PIP2A, PIP2B, PIP3, PIP5K1, PIP5K9, PIRL4, PIRL5, PIRL6, PIRL7, PIRL8, PIS1, PK1B, PK3, PKDM7D, PKL, PKS1,
PKS4, PKT3, PKT4, PLA-I{gamma}1, PLA2-ALPHA, PLAT1, PLC1, PLC9, PLDALPHA1, PLDDELTA, PLE, PLIM2a, PLIM2c, PLL1, PLL5, PLP1, PLS, PLT1, PLT2, PME2, PME3, PME44, PME5, PME61, PMEI1,
PMEI2, PMI15, PMR5, PMT1, PMT5, PnsL4, POL, POLA3, POLGAMMA2, POR, PP2-A12, PP2-A13, PP2-A15, PP2-A8, PP2-B4, PP2A-1, PP2CA, PPa4, PPC4, PPI2, PPOX, PPR40, PPT2, PPX2, PR-1-LIKE,
PRA1.B2, PRA1.B3, PRA1.B6, PRA1.F1, PRE1, PRF1, PRF4, PRF5, PRN, PROPEP1, PROPEP2, PROPEP3, PRORP1, PRORP3, PROT2, PRP4, PRR1, PRS, PRXR1, PS2, PSAE-1, PSAK, PSAT, PSB28, PSBO1,
PSBQA, PSBR, PSBY, PSD2, PSD3, PSI-P, PSK1, PSK3, PSK4, PSK5, PSKR2, PSL4, PSRP3/1, PTAC12, PTAC7, PTAC9, PTF1, PTI1-4, PTL, PTR3, PUB18, PUB19, PUB25, PUB29, PUB39,
PUB4, PUB45, PUB9, PUM10, PUM14, PUM15, PUM4, PUP5, PUT2, PUX2, PVA12, PXMT1, PXN, PYD1, PYD4, PYK10, PYL1, QRT1, QRT3, QS, QSOX2, QUL1, QUL2, QWRF2, QWRF4,
RAB11c, RAB1C, RAB6A, RAB7A, RABA1e, RABA2c, RABA2D, RABA4C, RABA5d, RABA6a, RABA6b, RABB1a, RABC2b, RABG3B, RABG3E, RABH1c, RAD4, RAD51C, RALF1, RALF23, RALFL11, RALFL13, RALFL18, RALFL20, RALFL27,
RALFL7, RAN1, RANBP1, RAP, RAP2.1, RAP2.10, RAP2.2, RAP2.6, Rap2.6L, RAV2, RBCS1B, RBE, RBK2, RBL, RBL1, RBL12, RBL13, RBL15, RBL4, RBL7, RBOHB, RBP31, RBP47B, RBX1, RCA,
RCAR3, RCD1, RCY1, RD19, RD2, RD21A, RD28, RDM4, RDUF2, REF6, REME1, RER1B, REV, RFL1, RFNR1, RFNR2, RFR1, RGA1, RGE1, RGF9, RGL1, RGL2, RGLG2, RGLG3, RGLG4,
RGTA2, RH36, RH39, RHA1B, RHA2B, RHA3A, RHB1A, RHD1, RHD4, RHM1, RHS18, RIC1, RIC10, RIC2, RIC3, RIC4, RIN13, RIN4, RIP3, RK3, RKD1, RKD2, RKD3, RKF3, RL4,
RL6, RLK, RLK902, RLP11, RLP20, RLP21, RLP28, RLP29, RLP32, RLP34, RLP35, RLP4, RLP42, RLP44, RLP47, RLP56, RNS1, ROC3, ROC5, ROD1, ROP1, ROP2, ROP9, ROPGAP3, ROPGEF3,
ROPGEF6, ROS3, ROXY1, RP1, RPA, RPF2, RPH1, RPK2, RPL12-A, RPL18, RPN13, RPP27, RPS11-BETA, rps15ae, RPS17, RPS18C, RPS28, RPT2, RPT2a, RPT5B, RPT6A, RR16, RR23, RRA2, RRA3,
RRP41L, RRTF1, RS2Z32, RSH2, RSH3, RSH4, RSL4, RSZ22a, RTE1, RTFL12, RTFL14, RTFL19, RTFL3, RTFL5, RTFL6, RTFL7, RTM1, RTNLB3, RTV1, RUG2, RUL1, RUP1, RUP2, RUXF, RVE2,
SAC3C, SAC8, SAC9, SAG13, SAG20, SAG21, SAG24, SAG29, SAH7, SAHH2, SAL1, SAUR15, SAUR21, SAUR24, SAY1, SBE2.1, SBH2, SBP3, SBT3.12, SBT4.13, SBTI1.1, SC3, SCAMP3, SCAR4, SCL14,
SCL28, SCL5, SCN1, scpl1, SCPL11, SCPL12, scpl2, scpl21, scpl22, scpl23, SCPL27, scpl28, scpl29, scpl3, scpl35, scpl36, scpl40, scpl44, scpl50, SCPL9, SCRL10, SCRL14, SCRL15, SCRL16, SCRL19,
SCRL4, SCRL5, SCRL8, SDE3, SDG21, SDG4, SDH2-3, SDH4, SDH8, SDP6, SDR4, SDR5, SEC15A, SEC5A, SEP3, SERAT2;1, SERK1, SERK5, SEX1, SFGH, SFP1, SFR2, SGP1, SGP2, SGR5,
SGS3, SHB1, SHH1, SHM1, SHM2, SHM4, SHN3, SHOT1, SHP2, SIG2, SIGF, SIP1, SIP1A, SIP2;1, SIP4, SK 11, SK13, SK15, SK20, SK3, SK9, SKB1, SKIP16, SKP2A, SKP2B,
sks12, sks13, sks14, sks16, sks18, SKS2, sks5, SKU5, SLK1, SLK2, smB, SMG7, SMO1-1, SMT3, SNL3, SNOR111, SNRK2-8, SNRK2.5, SNRK2.7, SNX1, SNZ, SOB3, SOBER1, SOG1, SOL1,
SON1, SOT7, SOUL-1, SP1L3, SPA4, SPDS2, SPH1, SPIK, SPL, SPL1, SPL3, SPL7, SPO11-2, SPP, SPPL4, SPR1, SPS1F, SPS2, SPS2F, SPT1, SPT16, SPX4, SPY, SQD2, SQE6,
SQP2, SRC2, SRF3, SRF6, SRF7, SRF8, SRFR1, SRG1, SRO1, SRO5, SRS3, SS1, SSE1, SSI2, SSL1, ST4A, ST4C, STI, STM, STN7, STO, STOP1, STP14, STP2, STP9,
STRS1, STS, STY17, SUB, SUC1, SUC5, SUC7, SUC8, SUE4, SUFE2, SULTR3;2, SULTR3;5, SULTR4;1, SULTR4;2, SUMM2, SUMO2, SUMO3, SUMO5, SUS4, SUS6, SUT4, SUVH7, SUVR2, SUVR4, SVL1,
SVP, SWAP70, SWEET12, SWEET14, SWEET17, SWEET2, SWI1, SWN, SYN3, SYP112, SYP123, SYP132, SYP51, SYP81, SYTA, TAAC, TADA, TAF11, TAF12, TAFII21, TAG1, TAS3, TASIR-ARF, TAT3, TBL14,
TBL15, TBL19, TBL2, TBL22, TBL23, TBL25, TBL27, TBL28, TBL3, TBL33, TBL34, TBL35, TBL38, TBL39, TBL41, TBL42, TBL5, TBL6, TBL7, TBP2, TCH3, TCP10, TCP11, TCP15, TCP16,
TCP4, TCTP, TCX2, TDP1, TDT, TET9, TFIIS, TGA10, TGA3, TGA4, TH1, THIC, THO5, THO7, THX, TI2, Tic22-IV, Tic62, TIF3H1, TIFY7, TIM10, TIM44-2, TIM8, TINY2, TIP2;2,
TIP3;1, TIP4;1, TIR1, TK1b, TKL, TKPR2, TLL1, TMO6, TMT2, TMT3, TO1, TOC64-III, TOC75-IV, TOE3, TOM20-2, TOM22-V, TOPP1, TOPP4, TOPP9, TOR, TPD1, TPK2, TPK4, TPL, TPPF,
TPPI, TPPJ, TPR1, TPR12, TPR2, TPR4, TPS03, TPS10, TPS12, TPS13, TPS14, TPS5, TPS8, TPX2, TRB1, TRFL3, TRFL5, TRFL6, TRFL9, TRM11, TRM18, TRM20, TRM21, TRM22, TRM23,
TRM25, TRM26, TRM30, TRM33, TRM82, TRP1, TRXF1, TSC10A, TSF, TT1, TT8, TTA1, TTA2, TTG1, TTG2, TUA3, TUA5, TUB1, TUB2, TUB6, TYRDC, U12, U3B, UAP56a, UBC10,
UBC17, UBC22, UBC23, UBC25, UBC29, UBC31, UBC34, UBC37, UBC6, UBP13, UBP1A, UBP22, UBP3, UBQ13, UBQ4, UBQ5, UBQ8, UCH3, UCL1, UCP2, UGD3, UGE3, UGP1, UGP3, UGT71C5,
UGT72B3, UGT73B1, UGT73B2, UGT73B3, UGT73B5, UGT73C1, UGT74F2, UGT75B1, UGT76E12, UGT78D1, UGT78D2, UGT84A1, UGT84A2, UGT84B2, UGT85A2, UGT85A5, UGT88A1, UGT89B1, UKL2, UMAMIT10, UMAMIT17, UMAMIT19, UMAMIT22, UMAMIT26, UMAMIT30,
UMAMIT31, UMAMIT32, UMAMIT33, UMAMIT36, UMAMIT4, UMAMIT42, UMAMIT44, UMAMIT45, UMAMIT46, UMAMIT47, UNE12, UNE17, UNE9, UPL2, UPL4, UPS1, URH1, USP, USPL1, UTR3, UVR3, UVR8, UXS1, UXS3, UXS5,
VAB3, VAG2, VAL3, VAMP721, VAMP725, VAMP726, VAR1, VAR3, VDAC5, VEP1, VHA-A, VHA-A1, VHA-A2, VHA-A3, VHA-E3, VIK, VIM2, VIM4, VLN3, VND7, VPS24.1, VPS24.2, VPS41, VPS46.1, VPS60.2,
VPS9A, VSP1, VSP2, VSR1, VSR4, VSR6, VTC5, VTE1, VTE5, VTI13, WAK2, WAK5, WAKL5, WAT1, WAV2, WAVH1, WCRKC1, WDL1, WES1, WIN1, WIN2, WIP3, WIP4, WIT2, WLIM1,
WLIM2a, WNK1, WNK2, WNK5, WOX5, WOX7, WRI1, WRKY10, WRKY11, WRKY12, WRKY14, WRKY18, WRKY23, WRKY27, WRKY3, WRKY34, WRKY45, WRKY46, WRKY48, WRKY49, WRKY57, WRKY61, WRKY64, WRKY65, WRKY69,
WRKY75, WSD1, XBAT32, XBCP3, XCP2, XCT, XDH2, XIC, XIF, XPB2, XRCC4, XSP1, XTH10, XTH11, XTH15, XTH16, XTH2, XTH20, XTH21, XTH3, XTH7, XTH8, XXT3, XYL1, XYP2,
Y14, YAB5, YLS9, YSL1, YSL3, YSL4, YUC4, YUC5, YUC7, YUC9, YY1, ZAC, ZAR1, ZCF37, ZFN2, ZFP1, ZFP6, ZFP7, ZIP1, ZIP11, ZIP12, ZIP2, ZIP3, ZIP5, ZW2,
ZW9
